negative regulation of eating behavior
Gallus gallus, Gene Ontology annotations

Any process that stops, prevents or reduces the frequency, rate or extent of eating behavior.

Identifier: GO:1903999
Synonyms: down regulation of eating behavior; down regulation of eating behaviour; down-regulation of eating behavior; down-regulation of eating behaviour; downregulation of eating behavior; downregulation of eating behaviour
Parent terms: is a regulation of eating behavior; is a negative regulation of feeding behavior
Regulates: negatively regulates eating behavior
Aspect: biological process
Evidence codes: IEA electronic annotation

Genes annotated directly (1):
- NPY2R (neuropeptide Y receptor Y2): involved in, IEA
